Drug targets in DrugBank (Homo sapiens), target genes, then the drug

BTK: Nemtabrutinib
BTK: Orelabrutinib
BTK: Pirtobrutinib
BTK: Poseltinib
BTK: Spebrutinib
BTK: Tirabrutinib
BTK: Tolebrutinib
BTK: Vecabrutinib
BTK: XL418
C1S: 2-(2-Hydroxy-1,1-Dihydroxymethyl-Ethylamino)-Ethanesulfonic Acid
C1S: Sutimlimab
C3: AMY-101
C3: Mirococept
C3: POT-4
C3: Pegcetacoplan
C5: Avacincaptad pegol
C5: Crovalimab
C5: Eculizumab
C5: Pozelimab
C5: Ravulizumab
C5: Vilobelimab
C5: Zilucoplan
C5AR1: Avacopan
CA1: Methocarbamol
CA1: Sulfate ion
CA12, CA4, CA2: 1,2-Dihydroxybenzene
CA12, CA4, CA9, CA14, CA2, CA1: 4-(2-AMINOETHYL)BENZENESULFONAMIDE
CA12, CA4, CA6, CA9, CA14, CA2, CA1: 5-[(phenylsulfonyl)amino]-1,3,4-thiadiazole-2-sulfonamide
CA12, CA4, CA14, AQP1, CA3, CA7, CA2, CA1: Acetazolamide
CA12, CA4, CA9, SLC12A3, CA2, CA1: Benzthiazide
CA12, CA4, CA6, CA9, CA14, CA2, CA1: Cadaverine
CA12, CA4, CA6, CA9, CA14, CA2, PTGS1, CA1: Cianidanol
CA12, CA4, CA6, CA9, CA14, CYP2A6, CA2, CA1: Coumarin
CA12, PRKCB, CA5B, CA6, CA5A, CA9, CA14, HSPA1B, HSPA1A, SYK, CA4, CSNK2A1, PRKCA, GSK3B, CA3, SQLE, CA7, CA2, PRKACA, CA1: Ellagic acid
CA12, MAOB, CA4, CA6, CA9, CA14, CA2, CA1: Ferulic acid
CA12, CA4, CA6, CA9, CA14, CA1: Hexamethylene diamine
CA12, KCNMA1, CA4, CA9, ATP1A1, CA7, CA2, SLC12A1, CA1: Hydroflumethiazide
CA12, CA4, CA6, CA14, CA2: Mafenide
CA12, ALB, CA4, CA9, CA14, CA2, CA1: Phenol
CA12, TPO, CA14, CA2, PTGS1: Resorcinol
